Organism: Homo sapiens
Source: miEAA, GO Annotations indirect mature

microRNAs (13):
hsa-miR-5585-3p, hsa-miR-4439, hsa-miR-124-3p, hsa-miR-218-5p, hsa-miR-193b-3p, hsa-miR-3147, hsa-miR-516a-3p, hsa-miR-605-5p, hsa-miR-3136-5p, hsa-miR-4635, hsa-miR-339-5p, hsa-miR-943, hsa-miR-4425

microRNA set: heparan sulfate proteoglycan metabolic process (GO:0030201)
